# KP-2

Organism: Homo sapiens
Source: Harmonizome dataset COSMIC Cell Line Gene Mutation Profiles
Set type: cell line
Association: gene-cell line associations by mutation of gene in cell line
Measurement: gene mutation by data aggregation

Human pancreatic cancer cell line of primary pancreatic origin. (BRENDA Tissue and Enzyme Source Ontology, BTO_0003550)

Genes (578):
SELENOV, NOL11, IGHV1OR21-1, NUP214, DONSON, ABCC12, CNOT8, CATSPERD, LILRB2, AIMP2, DNAH11, MYO5A, TLE4, TRPS1, STK4, DNAH7, IGF1R, COL9A2, TRIM3, NHSL2, KRTAP9-4, CHD3, KRI1, DOT1L, PRAMEF11,
SLC4A2, KHDC1L, CCDC93, ZBTB40, CELSR3, FZD7, NRXN3, ZNF275, LRIT3, ARSA, LPAR2, CALB2, KLHL29, ANKRD31, COL28A1, DNAH6, RFPL1, IL12RB2, ZNHIT2, MYH3, STT3B, PDE4B, EFHB, CCDC158, PAPPA,
OR4P4, FAT3, NTMT1, PKD1, RTL3, OR2L13, ADGRV1, NCOA6, ZC3H13, RPN1, PSG6, PTPRM, ZNF99, RFX1, SAMD4B, MLX, EYS, KCNAB3, SRGAP1, TNXB, NOTCH1, PKN2, FGFRL1, TARBP2, ADAMTS13,
ATG13, CEP57, SCN9A, MYRIP, GZMM, OTOP2, GPR50, MEAK7, ARHGEF10, PIK3R5, RUFY3, ATP6V1B1, BCCIP, KNDC1, DELE1, RBM25, PKD1L2, STON1-GTF2A1L, ELAVL4, ZNF875, GPRC5D, NTRK3, ZMYM3, ZNF788P, EVC,
PRAMEF2, USP2, UBXN1, GPBP1, ZNF638, ADAMTS17, EPSTI1, TRDMT1, CDK13, CD68, RNASEH2C, VAV3, KCNIP3, EP300, H3-3A, CWC25, FAT1, TXNDC11, PEG3, MYH15, MX2, APOBEC2, GAA, MUC16, TRPC3,
SAMD11, KASH5, CCDC39, BUB1, NOTCH2, MOV10, ZC3H6, CADPS, NELL1, PEDS1-UBE2V1, CGB1, TBC1D3, XIAP, NHLRC1, IL4R, SGF29, POTEI, IFT80, FSCN3, TCERG1L, MRGPRX1, SFTPC, WHAMM, MROH1, CCDC18,
GPR18, PRDM16, PDE4DIP, PRKDC, RAB3IP, DNAJC6, CTBS, USP4, CAMSAP3, OR4C13, NSUN3, CHUK, NSD1, STX19, TSPAN17, USP48, TACC2, LRIG1, AGTR1, ARMC5, BNC2, RAMP3, KIF18B, CCDC85A, CLCN4,
NFASC, ZNF260, TBL2, CBFA2T3, RASAL2, TSPYL6, PLD1, CES5A, RIMKLB, ATP1A3, SDC3, MR1, PALB2, MMP12, PEAR1, CDH7, DGKG, SPC24, TSTD2, LMF2, PNMA8B, HMG20A, ANO5, HERC2, ZNF583,
LMBRD2, ASPSCR1, GRM5, OTOA, PTPN9, ZNF79, INPP5F, LILRA2, SHROOM1, BICRAL, NOMO1, ZFHX4, SPAG7, DUSP26, DST, MYO10, ZNF324, KIAA0586, HSD17B14, ZNF382, KANK1, DNAH9, CARMIL2, TRMT13, TENT5D,
PNKP, VSIG8, AADACL4, USO1, CCDC74B, RAP1GAP, P2RY4, IL1RAPL1, PJA1, ABCA3, SIN3B, ANAPC4, LGALS4, HCN2, ESYT3, DCAF8L1, RNF220, PSME4, PLEKHA7, SMAD4, FBXW8, HEATR5A, USP34, PAGE4, DNAH12,
CRACD, KLF6, LRRFIP2, JUND, LILRA3, EGF, CRYGA, GRID1, SFXN1, TSC2, CNTNAP2, HMGXB3, PEDS1, OR4C15, SLC10A1, KIAA1671, MYO9A, LPCAT3, CCNK, ZIM2, GLE1, LENG9, EFCAB8, TMEM79, PLEKHG4,
TRIM14, ABCA9, PTPRJ, UGT3A1, DNAH5, ELOA2, NSG2, DBF4, CEP135, ZNF512, EGFL8, CPS1, GPR180, SCAF4, CROT, NF1, SLC10A2, HDAC1, SALL4, SMARCAD1, MUC4, SEMA5A, KLB, TMEM132E, LCN2,
MUC17, ATP7A, PRPS1, STX16, KAZN, PRKD3, FLG2, ITPKB, TP53, NICN1, JMJD1C, SDK1, PRPS2, LIMK1, MUC5B, ARHGEF1, ITGAE, HLA-C, ATR, RAD1, ALK, ZFHX3, SLC44A1, LYSMD3, H19,
LRRIQ3, MAPKAPK2, TRH, WDR36, FARP2, DBR1, KRTAP10-7, BRI3BP, OR52I2, SLC6A6, KIF1A, PLXNB2, MMP3, RBP3, RASSF7, LILRA1, ENSA, FER1L5, CHCHD5, SEL1L3, MS4A1, REST, MICU3, SSBP3, MUC5AC,
CNTNAP5, DYNC1I2, SLC30A5, FRG1, RYR1, NCAPD3, TGFBR3, TMEM52, LOX, SRC, ZNF8, GRIP2, EIF4A1, ZNF208, CSMD2, OR11L1, EML5, USP19, RBM26, SERPINA7, GANC, PLA2G15, MRPS11, IGSF3, HHATL,
GPR174, ARV1, CEP170B, ACAD10, NSD2, CHD4, TMEM209, NIPAL3, ZMYM4, APOF, ALX1, ITGAM, POSTN, RETSAT, KRTAP10-2, GABPA, TOLLIP, ZNF782, R3HDM1, GLTPD2, CD300LD, OSBPL6, STARD10, TLE1, RANBP2,
SEC14L6, CACNA2D1, ABHD12, MYO18B, AKT1, SLC17A7, NTAN1, OVCH1, LOC342541, NCKAP1L, ZNF716, CACNG2, PROS1, XRN2, CEP162, MACF1, ESCO1, LRP1B, ABCD1, GOLGA6C, MTMR8, SULF2, PITPNB, NACA, DCHS2,
PCDHB4, CCDC90B, ZC3H11A, TUBB6, EIF3K, MEGF8, SLC68A1, DNAH8, ZNF19, GCKR, DHRS1, FKBP1B, SLC38A10, MYOM3, CYTH1, IL6ST, TRHR, BAHCC1, EIF3D, GBP6, DCLRE1C, DEPDC5, ARHGDIB, KRAS, YLPM1,
AHNAK2, GPR55, HTR3A, MYEOV, CCDC22, CPXM1, CDHR2, CSMD1, POLA1, OTUD7A, TTN, ADAMTS5, GBP5, HLX, ARHGAP36, EHMT1, ZNF25, OR52I1, FAM47A, NCKAP5, TUBA3E, TOR1AIP2, INPP5B, USP28, ADAMTS7,
KCNK2, KCNK18, ZFP28, KHDC1, SLC34A2, WNK1, APOB, RNF213, MAU2, UNC93B6, RO60, TFB2M, ARHGEF33, ITIH3, PQBP1, GABRR1, GNPDA2, AAK1, NAA11, TRIM47, BDKRB2, LRRC15, ITPR2, RORA, ATAD3B,
KIAA0232, ZYG11A, CD33, ADAM29, PPP1R3C, ZNF3, SGCD, N4BP2L2, PRL, GMPS, GPRC5A, SDR42E1, POU6F2, SLC30A8, LSM14B, PRSS36, WNT9A, TMEM190, ATP2B3, NPY1R, PPEF1, HPR, GLI3, FCGR3B, MT1E,
PARL, GLS, MUCL3, MAP4K3, A1CF, SLC39A8, LRIF1, KLHL18, LONRF3, PEX16, EPB41L5, CRELD1, PLEKHG7, SYNE1, IL27, ADGRF1, ARHGEF7, B4GALNT4, FCRL3, LY75, OR5T3, OR13J1, CPAP, HMCN1, SLC6A19,
MTMR12, ADCY2, MTMR2, ABCF3, CFTR, INHBE, ZNF705G, PIK3CD, GCN1, ATOSB, NPSR1, PHLDB2, CCDC9, ZNF200, UBR5, PRAG1, DNAJC18, MCF2L2, ABCC11, ZDHHC11, XCR1, STX2, ADCK1, SATB2, TPCN1,
ADRA1D, NBEA, OR2A14
